hypomyelinating leukodystrophy 17
Homo sapiens, Rat Genome Database disease ontology annotations

A hypomyelinating leukodystrophy characterized by onset in early infancy of microcephaly and lack of overall development that has material basis in homozygous mutation in the AIMP2 gene on chromosome 7p22.

Identifier: DOID:0070404
Synonyms: HLD17
Parent terms: is a autosomal recessive disease; is a hypomyelinating leukodystrophy
Evidence codes: IAGP association of genotype and phenotype

Genes annotated directly (1):
- AIMP2 (aminoacyl tRNA synthetase complex interacting multifunctional protein 2): IAGP from ClinVar; IAGP from OMIM; IAGP from ClinVar PMID:25741868; 1 more
